Gene list: Adult-Onset Dystonias
Species: Homo sapiens
Database: Enrichr library DisGeNET
Set type: genes associated with a disease
Resource: https://www.disgenet.org

Genes (9):
- ALDH5A1 (aldehyde dehydrogenase 5 family member A1)
- BDNF (brain derived neurotrophic factor)
- GLRA1 (glycine receptor alpha 1)
- THAP1 (THAP domain containing 1)
- KMT2B (lysine methyltransferase 2B)
- PRKRA (protein activator of interferon induced protein kinase EIF2AK2)
- GNAL (G protein subunit alpha L)
- TOR1A (torsin family 1 member A)
- CIZ1 (CDKN1A interacting zinc finger protein 1)
